Organism: Mus musculus
Source: miEAA, GO Annotations indirect mature

microRNAs (1):
mmu-let-7b-5p

microRNA set: cAMP transport (GO:0070730)
